Phenotype: increased ovary apoptosis
Species: Mus musculus
Database: Mouse Genome Informatics, Mammalian Phenotype annotations of single-gene genotypes
Description: increase in the number of ovary cells undergoing programmed cell death
Identifier: MP:0013507
Synonyms: elevated ovarian apoptosis; elevated ovary apoptosis; increased ovarian apoptosis
Parent terms: is a increased apoptosis; is a abnormal ovary apoptosis
Child terms with annotated genes: increased granulosa cell apoptosis (12)

Genes whose perturbation gives this phenotype (8):
- Cyp19a1 (cytochrome P450, family 19, subfamily a, polypeptide 1): Cyp19a1<tm1Toda>/Cyp19a1<tm1Toda> PMID:11431142
- Figla (folliculogenesis specific basic helix-loop-helix): Figla<tm1Dean>/Figla<tm1Dean> PMID:32086523
- Lhx8 (LIM homeobox protein 8): Lhx8<tm1Lmgd>/Lhx8<tm1Lmgd> PMID:29329412
- Meiob (meiosis specific with OB domains): Meiob<tm1.1Ics>/Meiob<tm1.1Ics> PMID:24068956
- Sun1 (Sad1 and UNC84 domain containing 1): Sun1<tm1Mhan>/Sun1<tm1Mhan> PMID:17543860
- Swsap1 (SWIM type zinc finger 7 associated protein 1): Swsap1<em1Mjn>/Swsap1<em1Mjn> PMID:30305635
- Tet1 (tet methylcytosine dioxygenase 1): Tet1<Gt(RRG140)Byg>/Tet1<Gt(RRG140)Byg> PMID:23151479
- Zswim7 (zinc finger SWIM-type containing 7): Zswim7<em1Mjn>/Zswim7<em1Mjn> PMID:30305635

Further genes annotated to more specific terms (11):
- Gclm (glutamate-cysteine ligase, modifier subunit)
- Bmi1 (Bmi1 proto-oncogene, polycomb ring finger)
- Clpp (caseinolytic mitochondrial matrix peptidase proteolytic subunit)
- Tmco1 (transmembrane and coiled-coil domains 1)
- Atr (ataxia telangiectasia and Rad3 related)
- Taf4b (TATA-box binding protein associated factor 4b)
- Abhd2 (abhydrolase domain containing 2)
- Crybb2 (crystallin, beta B2)
- Gja1 (gap junction protein, alpha 1)
- Nr2c2 (nuclear receptor subfamily 2, group C, member 2)
- Cpeb3 (cytoplasmic polyadenylation element binding protein 3)
